Organism: Homo sapiens
Source: Rat Genome Database Pathway Ontology annotations
Evidence codes: TAS traceable author statement

Genes annotated directly (33):
- ACTB (actin beta): TAS PMID:15473859
- ACTR10 (actin related protein 10): TAS PMID:15473859
- ACTR1A (actin related protein 1A): TAS PMID:15473859
- CAPZA1 (capping actin protein of muscle Z-line subunit alpha 1): TAS PMID:15473859
- DCTN1 (dynactin subunit 1): TAS PMID:15473859; TAS PMID:25612908
- DCTN2 (dynactin subunit 2): TAS PMID:15473859
- DCTN3 (dynactin subunit 3): TAS PMID:15473859
- DCTN4 (dynactin subunit 4): TAS PMID:15473859
- DCTN5 (dynactin subunit 5): TAS PMID:15473859
- DCTN6 (dynactin subunit 6): TAS PMID:15473859
- DYNC1H1 (dynein cytoplasmic 1 heavy chain 1): TAS PMID:21936784; TAS PMID:25612908
- DYNC1I1 (dynein cytoplasmic 1 intermediate chain 1): TAS PMID:21936784
- DYNC1I2 (dynein cytoplasmic 1 intermediate chain 2): TAS PMID:21936784
- DYNC1LI1 (dynein cytoplasmic 1 light intermediate chain 1): TAS PMID:21936784
- DYNC1LI2 (dynein cytoplasmic 1 light intermediate chain 2): TAS PMID:21936784
- DYNLL1 (dynein light chain LC8-type 1): TAS PMID:21936784
- DYNLL2 (dynein light chain LC8-type 2): TAS PMID:21936784
- DYNLRB1 (dynein light chain roadblock-type 1): TAS PMID:21936784
- DYNLRB2 (dynein light chain roadblock-type 2): TAS PMID:21936784
- DYNLT1 (dynein light chain Tctex-type 1): TAS PMID:21936784
- DYNLT3 (dynein light chain Tctex-type 3): TAS PMID:21936784
- FEZ1 (fasciculation and elongation protein zeta 1): TAS PMID:25612908
- KIF1B (kinesin family member 1B): TAS PMID:25612908
- KIF5A (kinesin family member 5A): TAS PMID:25612908
- KIF5B (kinesin family member 5B): TAS PMID:25612908
- KIF5C (kinesin family member 5C): TAS PMID:25612908
- RANBP2 (RAN binding protein 2): TAS PMID:25612908
- RHOT1 (ras homolog family member T1): TAS PMID:25612908
- RHOT2 (ras homolog family member T2): TAS PMID:25612908
- SNPH (syntaphilin): TAS PMID:25612908
- SYBU (syntabulin): TAS PMID:25612908
- TRAK1 (trafficking kinesin protein 1): TAS PMID:25612908
- TRAK2 (trafficking kinesin protein 2): TAS PMID:25612908

Pathway: mitochondria transport pathway
The transport of mitochondria to sites of high energy demand, such as neurons and cardiomyocytes. Mitochondrial distribution at synaptic terminals and active growth cones is crucial for the proper function of neurons. Impaired transport and other aspects of mitochondrial dysfunction are involved in the pathology of major neurodegenerative disorders.
Identifier: PW:0002061
Parent terms: is a transport pathway; part of mitochondria dynamics pathway
